Organism: Homo sapiens
Source: ChEA3 tissue library, brain
Content: genes co-expressed with the factor in samples of this tissue

Co-expressed genes (300):
AL356053.1, KLF2P3, TXNDC9, CTB-23I7.3, ERVV-1, PDZPH1P, APOBEC2, CENPVL1, RP11-141O19.1, RP11-147I3.1, MNAT1, IFT88, REXO1L1P, HCG22, ATP5F1AP10, CEP170P1, SRSF6, ARL17B, RP1-76C18.1, PAPOLG, SLC5A1, GALR1, SLFN12L, ESCO2, PHIP,
S1PR3, PZP, EFCAB3, NXNL2, RPL35AP31, FAAP24, CCDC7, DELEC1, DCLRE1C, DPYSL2, LSM12, BCL11A, GRM6, CBLB, STXBP4, SMC3, RP11-5A11.1, RPL36P19, ZNF286A, MMS22L, PLIN5, INSL6, ANKRD10, CHD9, HTR2B,
TECRL, LDHAL6CP, CABP4, SRSF10, AC090154.1, CSNK1A1, ASB18, PNLIPRP1, SPC24, UGT2A1, GGT6, IZUMO1, CAPZA1, SAMD5, H2AZ1, HAT1, CASP2, THRAP3, POGLUT1, CFP, ANKRD20A19P, RP11-460G11.2, PAN3, HMGB3P3, ETNK1,
CREB5, KPNB1, PSMB5, SBNO1, RP11-726G1.1, TPH2, EIF4E, AMD1P4, RP11-572P18.1, CRX, RP11-749H20.3, SHISAL2A, TNIP3, RANBP17, MAP1B, CEP95, MDM4, STMN1, HTN1, LDHC, RP11-455G16.1, GCSAML, PINLYP, AP002962.1, AC144530.1,
KIF14, RDH16, CPN2, ALPK1, LINC02898, FBXO48, SRSF3, HEATR4, SHPRH, NOX5, SOX11, CYSLTR1, AC008565.1, SKIL, THOC2, BARD1, SYNE2, HMGN2, KCNE4, GGNBP2, PTGR3, NFIA, TMEM33, FOXG1, MCOLN3,
C18orf54, XRRA1, ARID2, LBR, PARP15, UBE2Q2P2, HYAL4, CCAR1, AKR1B15, RP11-268I9.1, CTD-2554C21.2, DEFB108B, CALHM1, IYD, MTPAP, ZNF286B, DCUN1D1, LDHB, NCMAP, SOX4, TCF23, KLHL28, ASTN2, ALG10B, MPPED2,
TRA2A, IKZF3, FAM76A, ZNF716, F2RL3, THUMPD1, SAR1A, GTF2IRD1, ACSM2B, OLA1P3, SDR42E1, BAZ2B, CFAP69, NBPF19, ST8SIA6, H3-3B, PDE6A, ZNF829, PTBP2, TCF4, ZFP82, GOLGA6L22, TNFRSF9, DDX47, TIGD1,
AGAP9, RP11-153M7.3, WTAP, PTEN, SLX4IP, NANOG, AC011043.2, AC011841.1, POTEC, BAG4, ZNF195, TBC1D24, ALG11, BNIP3P28, NPIPA5, RP5-1000K24.2, ARHGEF10, TMEM236, RP11-113D6.10, MRPL42, RP11-15G8.1, CDC123, DAAM1, USP1, ADH4,
STRN3, ZC3H4, CASP14, HELB, SPATA6L, HSP90AA1, INO80D, TOB1, IL19, CCND2, NFIB, RBPJ, ACSM2A, NUSAP1, ARHGAP15, TMPRSS12, HNRNPDL, FAM117B, USP9YP21, RP11-33B1.1, TMEM105, CEACAM22P, HELLS, ASCC1, ZNF566,
CYSLTR2, NBPF10, ZNF562, RP11-566K19.12, NDC80, RP11-157L3.9, GSG1, CYP2C9, KIAA0586, ZFP42, ZNF674, SMARCAD1, RP1-223H12.5, LCLAT1, GRAMD4P3, PDS5B, ZNF665, TIPIN, ORC4, KCNK6, HMGXB4, IAH1, ZNF785, ZNF638, CNOT2,
NUDT19, LYL1, TMEM116, RP4-635E18.9, TTC39C, PSMB6, MTF2, ASPM, AASS, MORF4L1, PPP6R3, RP11-568K15.1, CA5B, LDHAL6A, GPRASP3P1, EPPIN, OR10V3P, ZDHHC15, LRRC57, TMPRSS13, GAB3, NLRP2B, RNF223, CYP1A2, CKS2,
NUP107, RP11-820K3.3, ATP8B3, CTB-50L17.14, PDE5A, NIBAN3, PRPF40A, SPMIP5, TMEM154, CDH17, SLC22A25, ZNF969P, PRDM7, PSPHP1, OR7D2, ARID4A, G2E3, UGT1A1, COLEC11, MPHOSPH9, POU2AF1, GSDMA, REST, ZNF284, TCP10L3

Transcription factor: PHF20 (PHD finger protein 20)
